norepinephrine binding
Rattus norvegicus, Gene Ontology annotations

Binding to norepinephrine, (3,4-dihydroxyphenyl-2-aminoethanol), a hormone secreted by the adrenal medulla and a neurotransmitter in the sympathetic peripheral nervous system and in some tracts of the CNS. It is also the biosynthetic precursor of epinephrine.

Identifier: GO:0051380
Synonyms: noradrenaline binding
Parent terms: is a cation binding; is a catecholamine binding
Aspect: molecular function
Evidence codes: IBA biological aspect of ancestor; IDA direct assay; IEA electronic annotation; ISO sequence orthology; ISS sequence or structural similarity

Genes annotated directly (4):
- Adra2a (adrenoceptor alpha 2A): enables, IEA; ISO
- Adrb3 (adrenoceptor beta 3): contributes to, ISS; IEA; ISO | enables, IDA PMID:1684635
- Drd4 (dopamine receptor D4): enables, ISO
- Adrb2 (adrenoceptor beta 2): enables, ISS; IBA; ISO
